Gene set: PMC8339352-Table 1.xlsx-Virus infected-Down-regulated 3
Species: Homo sapiens
Database: Enrichr library Rummagene signatures
Study: PMC8339352
Set type: gene sets mined from supplementary tables of open-access papers
Resource: https://rummagene.com/

Labelled down (46):
- RAB11FIP1 (RAB11 family interacting protein 1)
- RAB11FIP5 (RAB11 family interacting protein 5)
- CAT (catalase)
- PDCD6IP (programmed cell death 6 interacting protein)
- VAT1 (vesicle amine transport 1)
- PINK1 (PTEN induced kinase 1)
- DRAM2 (DNA damage regulated autophagy modulator 2)
- PNPLA2 (patatin like domain 2, triacylglycerol lipase)
- DYRK4 (dual specificity tyrosine phosphorylation regulated kinase 4)
- OPTN (optineurin)
- AKAP9 (A-kinase anchoring protein 9)
- VAMP8 (vesicle associated membrane protein 8)
- SNX1 (sorting nexin 1)
- CDKL1 (cyclin dependent kinase like 1)
- ANKFY1 (ankyrin repeat and FYVE domain containing 1)
- AASS (aminoadipate-semialdehyde synthase)
- PLIN4 (perilipin 4)
- GABARAP (GABA type A receptor-associated protein)
- PPOX (protoporphyrinogen oxidase)
- TIRAP (TIR domain containing adaptor protein)
- RILP (Rab interacting lysosomal protein)
- CYB5A (cytochrome b5 type A)
- HIP1 (huntingtin interacting protein 1)
- ANKRD6 (ankyrin repeat domain 6)
- MIA3 (MIA SH3 domain ER export factor 3)
- ZFYVE16 (zinc finger FYVE-type containing 16)
- ITCH (itchy E3 ubiquitin protein ligase)
- IMMT (inner membrane mitochondrial protein)
- ATG14 (autophagy related 14)
- CCZ1B (CCZ1B vacuolar protein trafficking and biogenesis associated)
- TOMM6 (translocase of outer mitochondrial membrane 6)
- FIS1 (fission, mitochondrial 1)
- EPS15 (epidermal growth factor receptor pathway substrate 15)
- VPS41 (VPS41 subunit of HOPS complex)
- TOMM7 (translocase of outer mitochondrial membrane 7)
- ABHD14A (abhydrolase domain containing 14A)
- RAB11A (RAB11A, member RAS oncogene family)
- BNIP3L (BCL2 interacting protein 3 like)
- STARD3 (StAR related lipid transfer domain containing 3)
- GABARAPL2 (GABA type A receptor associated protein like 2)
- STAT2 (signal transducer and activator of transcription 2)
- VAC14 (VAC14 component of PIKFYVE complex)
- HSD17B4 (hydroxysteroid 17-beta dehydrogenase 4)
- CALCOCO2 (calcium binding and coiled-coil domain 2)
- CCZ1 (CCZ1 vacuolar protein trafficking and biogenesis associated)
- ITM2B (integral membrane protein 2B)
